regulation of protein K63-linked ubiquitination
Rattus norvegicus, Gene Ontology annotations

Any process that modulates the frequency, rate or extent of protein K63-linked ubiquitination.

Identifier: GO:1900044
Synonyms: regulation of protein K63-linked polyubiquitination
Parent terms: is a regulation of protein polyubiquitination
Regulates: regulates protein K63-linked ubiquitination
Child terms with annotated genes: negative regulation of protein K63-linked ubiquitination (6); positive regulation of protein K63-linked ubiquitination (11)
Aspect: biological process
Evidence codes: ISO sequence orthology

Genes annotated directly (1):
- Sash1 (SAM and SH3 domain containing 1): acts upstream of or within, ISO

Further genes annotated to more specific terms (17):
Birc2, Cep63, Cul3, Ddx3x, Gps2, Kctd10, Mir138-1, Mir138-2, Nod2, Parp10, Plaa, Ptpn22, Ripk2, Ube2n, Ube2v1, Ube2v1l1, Ube2v2
